SHREC complex
Candidozyma auris, Gene Ontology annotations

A histone deacetylase complex that contains a core of four proteins -- Clr1, Clr2, Clr3, and Mit1 in fission yeast -- and localizes to all heterochromatic regions in the genome as well as some euchromatic sites. The complex is involved in regulating nucleosome positioning to assemble higher-order chromatin structures.

Identifier: GO:0070824
Synonyms: Snf2/HDAC containing repressor complex; Snf2/Hdac repressive complex
Parent terms: is a NuRD complex
Aspect: cellular component
Evidence codes: IEA electronic annotation

Genes annotated directly (1):
- B9J08_000752: part of, IEA
